histone succinyltransferase activity
Canis lupus familiaris, Gene Ontology annotations

Catalysis of the reaction: succinyl-CoA + histone = CoA + succinyl-histone.

Identifier: GO:0106078
Parent terms: is a peptide N-succinyltransferase activity; is a histone modifying activity
Aspect: molecular function
Evidence codes: IEA electronic annotation

Genes annotated directly (1):
- KAT2A (lysine acetyltransferase 2A): enables, IEA
